# Il17re

Organism: Mus musculus
Source: miEAA, miRTarBase mature

microRNAs (8):
mmu-miR-1192 mmu-miR-1927 mmu-miR-290a-5p mmu-miR-292a-5p mmu-miR-335-3p mmu-miR-378a-3p mmu-miR-495-3p mmu-miR-694
